# CEBPD (CCAAT enhancer binding protein delta)

Organism: Homo sapiens
Source: ChEA3 tissue library, osteoblast
Content: genes co-expressed with the factor in samples of this tissue

Co-expressed genes (299):
FBLN1, ZBTB16, POM121L3P, EDNRB, CLDN7, PTK2B, ADM, MAOA, ADAM33, CFD, ACVRL1, RGCC, PIK3R1, ACSS1, TMT1A, DPT, SLC26A6, SYPL2, CFAP126, SOD3, ISL2, PISD, GRIA1, IRS2, TLE1,
AVIL, ADH1A, CYP7B1, CSF1, SVEP1, ADH1B, RIPOR3, RASL11A, EPHB6, ROM1, ALDH1A1, AC114755.3, POM121L7P, MARCHF10, POM121L1P, ZNF519P3, CEBPB, ITPKC, OSR2, PLEKHA6, SOD2, BRINP2, C1R, CRABP1, IRAK3,
C3, DAB1, SIM1, GLUL, NYNRIN, BHLHE22, POM121L9P, LMTK3, CIMAP1B, APOD, MASP1, DKK1, RP11-78F17.3, S1PR3, CHRDL1, TWIST2, STOM, FBLN2, TCIM, RAB3D, CLIC6, APCDD1, SIX5, OBSL1, PDK4,
SNCAIP, TTTY25P, SAA2-SAA4, SECTM1, OAF, C1RL, F10, YPEL4, PRSS59P, SLC39A8, OR7E4P, REXO1L2P, ADCY3, PRIMA1, SOCS1, TRANK1, LINC02572, JAK3, KLF15, WEE1, HEXD, TNFAIP2, FOXF1, OTULINL, SAA1,
RASL11B, GPRC5B, PPARG, NR1H3, FAM167B, CD79B, AC234582.2, FOXF2, ADGRA2, SAA2, CLU, CYB5A, C1QTNF1, MEIS1, GLDN, TBX4, ADGRD1, SORBS1, EEPD1, SFRP1, RARRES1, SLC10A6, LDB1, HSD11B1, TNFSF13B,
MYLKP1, CD7, SERPING1, PDZK1IP1, IFITM2, CHKB-CPT1B, ANO4, DAPK2, CCDC102A, STRA6, ZFP36, CNNM1, CYP19A1, OLFM4, ARID3A, GJD3, TBKBP1, STAT5B, GDPD5, SALL1, SRPX, OR7D4, LPIN3, RGMA, SHOX2,
C1QTNF7, XPC, CAPN3, CLDN23, HCG4P11, GPX3, ACBD4, METTL25B, TYMP, GPR153, TBX5, HOXD11, C1S, SRRM3, NFIA, FAXDC2, MAP3K12, PKD1L2, GBGT1, RGL3, SERINC2, TDRD10, ADRA1B, KRT8P48, GRAMD1A,
SHC3, RASL12, YPEL3, POU2AF3, WNT2, RP11-15E1.6, GRK5, PTCH1, EVA1C, PNMA8B, BCRP1, UCN, FBLN5, CP, OR13C2, ATXN7L2, CYP27A1, TWIST1, ASTN1, ELF3, PRR5, OBSCN, HLA-H, BMP4, MAB21L1,
S1PR2, CD1D, OPRL1, RPL36A-HNRNPH2, MBL1P, PER1, BMF, THRA, GALNT15, KRT38, TNFSF12, ARAP1, AGTRAP, CHRM2, CCDC69, KCNIP2, CASP1, PCED1A, RP13-88F20.1, HOXA11, RP11-44N12.4, PGS1, EIF4A2P3, CACNB2, CHST7,
CBX7, TNFSF14, COL7A1, HOXD10, RBMS1P1, PGM5, FAM107A, MTMR9LP, FRAS1, CST3, TMEM79, CRTC1, ARHGEF25, TMEM35B, PLCD3, SNX19P2, SBNO2, LY75-CD302, EIF4BP2, SCN1A, TNIP2, MBL3P, RP11-589F5.4, CLUHP1, CTD-2230M5.3,
DEFB129, KRTAP13-6P, MED15P4, NDUFA5P8, RP11-715L17.1, RPL7AP12, TIMM17BP1, TRIM51DP, ADHFE1, ATP8B4, MTATP6P13, SLC40A1, AADACL4, POR, STK11, IFITM3, SULT1C2, PLXNC1, IL10RB, IL6R, CAT, IL15RA, CDC20P1, PLB1, RARRES2,
PTPRU, RP11-396M11.1, TMEM140, STEAP2, CYP24A1, STAT5A, IL1R1, ECE1, CPXM2, TRABD2A, NATD1, CSDC2, SLC22A17, HOXC13, BTN3A1, DENND2D, CDIPT, CBLN3, GGTLC2, LGALS9, SMPDL3A, RP11-111F16.2, KCNQ3, ENGASE
